Organism: Homo sapiens
Source: miEAA, miRWalk GO mature

microRNAs (86):
hsa-let-7a-5p, hsa-let-7b-5p, hsa-miR-101-3p, hsa-miR-106a-5p, hsa-miR-106b-3p, hsa-miR-106b-5p, hsa-miR-107, hsa-miR-10b-5p, hsa-miR-122-5p, hsa-miR-1226-3p, hsa-miR-124-3p, hsa-miR-125a-5p, hsa-miR-125b-5p, hsa-miR-126-3p, hsa-miR-128-3p, hsa-miR-129-5p, hsa-miR-1301-3p, hsa-miR-133a-3p, hsa-miR-134-5p, hsa-miR-138-5p, hsa-miR-140-5p, hsa-miR-144-3p, hsa-miR-145-5p, hsa-miR-147a, hsa-miR-148b-3p,
hsa-miR-150-5p, hsa-miR-155-5p, hsa-miR-15a-5p, hsa-miR-15b-5p, hsa-miR-16-5p, hsa-miR-17-5p, hsa-miR-181a-5p, hsa-miR-18a-5p, hsa-miR-192-5p, hsa-miR-193b-3p, hsa-miR-195-5p, hsa-miR-199b-5p, hsa-miR-200a-3p, hsa-miR-200b-3p, hsa-miR-200c-3p, hsa-miR-205-5p, hsa-miR-20a-5p, hsa-miR-20b-5p, hsa-miR-21-5p, hsa-miR-214-3p, hsa-miR-215-5p, hsa-miR-221-3p, hsa-miR-23b-3p, hsa-miR-24-3p, hsa-miR-26b-5p,
hsa-miR-27b-3p, hsa-miR-29b-3p, hsa-miR-29c-3p, hsa-miR-302d-3p, hsa-miR-30a-5p, hsa-miR-30c-5p, hsa-miR-324-5p, hsa-miR-326, hsa-miR-330-3p, hsa-miR-331-3p, hsa-miR-335-5p, hsa-miR-338-3p, hsa-miR-33a-5p, hsa-miR-34a-5p, hsa-miR-34b-3p, hsa-miR-34b-5p, hsa-miR-34c-5p, hsa-miR-361-5p, hsa-miR-372-3p, hsa-miR-373-3p, hsa-miR-378a-3p, hsa-miR-383-5p, hsa-miR-424-5p, hsa-miR-429, hsa-miR-449a,
hsa-miR-503-5p, hsa-miR-504-5p, hsa-miR-519c-3p, hsa-miR-520g-3p, hsa-miR-520h, hsa-miR-522-3p, hsa-miR-532-3p, hsa-miR-590-3p, hsa-miR-744-5p, hsa-miR-9-5p, hsa-miR-93-5p

microRNA set: GO0002052 positive regulation of neuroblast proliferation
